Organism: Homo sapiens
Source: Harmonizome dataset GO Biological Process Annotations 2015
Set type: biological process

Genes (2):
- MDK (midkine)
- FAIM2 (Fas apoptotic inhibitory molecule 2)

Set: cerebellar granular layer development
The process whose specific outcome is the progression of the cerebellar granule layer over time, from its formation to the mature structure. The granular layer is the innermost layer of the cerebellar cortex. This layer contains densely packed small neurons, mostly granule cells. Some Golgi cells are found at the outer border. Granule neurons send parallel fibers to the upper molecular layer, where they synapse with Purkinje cell dendrites. Mossy fibers from the pontine nuclei in the white matter synapse with granule cell axons, Golgi cell axons and unipolar brush interneuron axons at cerebellar glomeruli in the granule cell layer. (Gene Ontology, GO_0021681)
Link: http://amigo.geneontology.org/amigo/term/GO:0021681
